GO term: regulation of double-strand break repair via homologous recombination
Species: Bos taurus
Database: Gene Ontology annotations
Description: Any process that modulates the frequency, rate or extent of the error-free repair of a double-strand break in DNA in which the broken DNA molecule is repaired using homologous sequences.
Identifier: GO:0010569
Parent terms: is a regulation of DNA recombination; is a regulation of double-strand break repair
Regulates: regulates double-strand break repair via homologous recombination
Child terms with annotated genes: positive regulation of double-strand break repair via homologous recombination (29); negative regulation of double-strand break repair via homologous recombination (20)
Aspect: biological process
Evidence codes: IBA biological aspect of ancestor; IEA electronic annotation; ISS sequence or structural similarity

Genes annotated directly (6):
- ZNF365 (zinc finger protein 365): involved in, IBA; IEA
- RAD51 (RAD51 recombinase): involved in, ISS; IEA
- RTEL1 (regulator of telomere elongation helicase 1): involved in, ISS; IBA; IEA
- PPP4C (protein phosphatase 4 catalytic subunit): involved in, ISS; IEA
- TERF2IP (TERF2 interacting protein): involved in, ISS; IEA
- TEX15 (testis expressed 15, meiosis and synapsis associated): involved in, IEA; IBA

Genes annotated directly: involved in, IEA (6):
- CHEK1 (checkpoint kinase 1)
- PPP4R2 (protein phosphatase 4 regulatory subunit 2)
- RAD51AP1 (RAD51 associated protein 1)
- SETD2 (SET domain containing 2, histone lysine methyltransferase)
- SHLD3 (shieldin complex subunit 3)
- SIRT6 (sirtuin 6)

Further genes annotated to more specific terms (47):
SKP2 MBTD1 RUVBL1 PARP1 C1QBP MAD2L2 MAGEF1 FIRRM RNF126 CSNK2A1 WRAP53 CGAS RADX ACTR2 OOEP HDGFL2 ERCC6 MRNIP FIGNL1 SHLD1 FUS POLQ MRGBP FBH1 RUVBL2
RNF8 VPS72 ABL1 TP53BP1 ACTL6A RIF1 PARPBP HELQ PLK1 ING3 YEATS4 HELB PIAS4 CREBBP KAT5 UCHL3 ACTB TIMELESS UBQLN4 WDR48 WAS KLHL15
